# corneal endothelial dystrophy

Organism: Danio rerio
Source: Alliance of Genome Resources disease annotations
Evidence codes: IEA electronic annotation

A corneal dystrophy that affects the corneal endothelium and/or the descemet membrane.

Associated genes (1):
- prdx3 (peroxiredoxin 3): implicated via orthology, IEA based on PRDX3 (Hsa)

Further genes annotated to more specific terms (16):
col8a2, zeb1b, c3b.2, c3a.4, c3a.6, c3a.2, c3b.1, tcf4, slc4a11, zeb1a, cdkn1a, clu, loxhd1b, c3a.3, loxhd1a, c3a.1

Identifier: DOID:0060443
Synonyms: dystrophy of corneal endothelium; endothelial dystrophy
Parent terms: is a corneal dystrophy
Child terms with annotated genes: congenital hereditary endothelial dystrophy of cornea (1); Fuchs' endothelial dystrophy (16)
